microRNA set: mir-8
Species: Homo sapiens
Database: miEAA, miRBase Family precursor

microRNAs (5):
- hsa-mir-141
- hsa-mir-200a
- hsa-mir-200b
- hsa-mir-200c
- hsa-mir-429
